Organism: Homo sapiens
Source: miEAA, NPInter mature

microRNAs (63):
hsa-miR-1236-3p hsa-miR-1257 hsa-miR-125a-3p hsa-miR-125b-1-3p hsa-miR-1276 hsa-miR-1285-3p hsa-miR-1293 hsa-miR-142-3p hsa-miR-143-3p hsa-miR-155-3p hsa-miR-181d-5p hsa-miR-182-3p hsa-miR-186-3p hsa-miR-187-3p hsa-miR-188-3p hsa-miR-2278 hsa-miR-29a-3p hsa-miR-29b-2-5p hsa-miR-29c-3p hsa-miR-3117-3p hsa-miR-3134 hsa-miR-3143 hsa-miR-3146 hsa-miR-3201 hsa-miR-320a-3p
hsa-miR-320b hsa-miR-320c hsa-miR-320d hsa-miR-338-3p hsa-miR-33a-3p hsa-miR-369-3p hsa-miR-382-3p hsa-miR-383-5p hsa-miR-4251 hsa-miR-4255 hsa-miR-4308 hsa-miR-4319 hsa-miR-4324 hsa-miR-455-3p hsa-miR-493-3p hsa-miR-494-3p hsa-miR-497-3p hsa-miR-501-3p hsa-miR-509-3-5p hsa-miR-509-3p hsa-miR-519a-3p hsa-miR-519b-3p hsa-miR-519c-3p hsa-miR-543 hsa-miR-545-3p
hsa-miR-548d-3p hsa-miR-548l hsa-miR-548n hsa-miR-548x-3p hsa-miR-573 hsa-miR-576-3p hsa-miR-580-3p hsa-miR-595 hsa-miR-607 hsa-miR-648 hsa-miR-655-3p hsa-miR-670-3p hsa-miR-876-3p

microRNA set: ZNF460
